Gene list: structurefunction
Species: Homo sapiens
Database: Harmonizome dataset GeneRIF Biological Term Annotations
Set type: biological term
Association: gene-biological term associations from literature-supported statements describing functions of genes
Measurement: association by literature curation

Genes (96):
- OSCAR (osteoclast associated Ig-like receptor)
- PADI2 (peptidyl arginine deiminase 2)
- SAT1 (spermidine/spermine N1-acetyltransferase 1)
- LYVE1 (lymphatic vessel endothelial hyaluronan receptor 1)
- CRYAA (crystallin alpha A)
- NAT2 (N-acetyltransferase 2)
- HSD3B2 (hydroxy-delta-5-steroid dehydrogenase, 3 beta- and steroid delta-isomerase 2)
- CYP2C9 (cytochrome P450 family 2 subfamily C member 9)
- TNF (tumor necrosis factor)
- THPO (thrombopoietin)
- FECH (ferrochelatase)
- MGMT (O-6-methylguanine-DNA methyltransferase)
- THAP1 (THAP domain containing 1)
- POLG2 (DNA polymerase gamma 2, accessory subunit)
- LHCGR (luteinizing hormone/choriogonadotropin receptor)
- F3 (coagulation factor III, tissue factor)
- SLC39A7 (solute carrier family 39 member 7)
- CXCL11 (C-X-C motif chemokine ligand 11)
- TPP1 (tripeptidyl peptidase 1)
- SFTPB (surfactant protein B)
- DCD (dermcidin)
- TWIST1 (twist family bHLH transcription factor 1)
- SELENOM (selenoprotein M)
- CPS1 (carbamoyl-phosphate synthase 1)
- MSH2 (mutS homolog 2)
- CRYAB (crystallin alpha B)
- HSP90B1 (heat shock protein 90 beta family member 1)
- DCTN1 (dynactin subunit 1)
- JAM3 (junctional adhesion molecule 3)
- MC4R (melanocortin 4 receptor)
- ITGB3 (integrin subunit beta 3)
- TLR2 (toll like receptor 2)
- CLCN1 (chloride voltage-gated channel 1)
- MC3R (melanocortin 3 receptor)
- TSHR (thyroid stimulating hormone receptor)
- KLK2 (kallikrein related peptidase 2)
- UTS2 (urotensin 2)
- GNRHR (gonadotropin releasing hormone receptor)
- SUMO2 (small ubiquitin like modifier 2)
- ADAMTS13 (ADAM metallopeptidase with thrombospondin type 1 motif 13)
- G6PD (glucose-6-phosphate dehydrogenase)
- CBLB (Cbl proto-oncogene B)
- TERC (telomerase RNA component)
- IL4 (interleukin 4)
- TASP1 (taspase 1)
- PDCD5 (programmed cell death 5)
- PDE3A (phosphodiesterase 3A)
- PCCB (propionyl-CoA carboxylase subunit beta)
- RAB5A (RAB5A, member RAS oncogene family)
- CXCR4 (C-X-C motif chemokine receptor 4)
- AR (androgen receptor)
- FCER2 (Fc epsilon receptor II)
- GSN (gelsolin)
- HSD11B2 (hydroxysteroid 11-beta dehydrogenase 2)
- MTOR (mechanistic target of rapamycin kinase)
- SLC46A1 (solute carrier family 46 member 1)
- CHGA (chromogranin A)
- TGS1 (trimethylguanosine synthase 1)
- APOBEC3G (apolipoprotein B mRNA editing enzyme catalytic subunit 3G)
- BACE1 (beta-secretase 1)
- IGF1 (insulin like growth factor 1)
- SLC39A6 (solute carrier family 39 member 6)
- LTF (lactotransferrin)
- KLF4 (KLF transcription factor 4)
- UGT1A10 (UDP glucuronosyltransferase family 1 member A10)
- INS (insulin)
- C5 (complement C5)
- CLIP1 (CAP-Gly domain containing linker protein 1)
- ADIPOQ (adiponectin, C1Q and collagen domain containing)
- DDIT4 (DNA damage inducible transcript 4)
- NAT1 (N-acetyltransferase 1)
- ELN (elastin)
- POLG (DNA polymerase gamma, catalytic subunit)
- ABCA4 (ATP binding cassette subfamily A member 4)
- CXCL10 (C-X-C motif chemokine ligand 10)
- SFRP1 (secreted frizzled related protein 1)
- IL4R (interleukin 4 receptor)
- ITGA2B (integrin subunit alpha 2b)
- JAK2 (Janus kinase 2)
- PAX6 (paired box 6)
- LMTK3 (lemur tail kinase 3)
- CALCRL (calcitonin receptor like receptor)
- CYP19A1 (cytochrome P450 family 19 subfamily A member 1)
- ITGB1 (integrin subunit beta 1)
- HSD3B1 (hydroxy-delta-5-steroid dehydrogenase, 3 beta- and steroid delta-isomerase 1)
- SULT1A3 (sulfotransferase family 1A member 3)
- MYC (MYC proto-oncogene, bHLH transcription factor)
- RIN1 (Ras and Rab interactor 1)
- IL17RA (interleukin 17 receptor A)
- CD38 (CD38 molecule)
- TBX5 (T-box transcription factor 5)
- IRAK4 (interleukin 1 receptor associated kinase 4)
- BEX3 (brain expressed X-linked 3)
- APTX (aprataxin)
- APOA1 (apolipoprotein A1)
- PKLR (pyruvate kinase L/R)
